Organism: Sus scrofa
Source: Gene Ontology annotations
Aspect: molecular function
Evidence codes: IBA biological aspect of ancestor; IEA electronic annotation

Genes annotated directly (1):
- GJA5 (gap junction protein alpha 5): enables, IBA; IEA

GO term: gap junction channel activity involved in atrial cardiac muscle cell-AV node cell electrical coupling
A wide pore channel activity that enables a direct cytoplasmic connection from an atrial cardiomyocyte to an AV node cell. The gap junction passes electrical signals between the cells contributing to cardiac conduction.
Identifier: GO:0086076
Synonyms: gap junction channel activity involved in atrial cardiomyocyte-atrioventricular node cell electrical coupling
Parent terms: is a gap junction channel activity involved in cardiac conduction electrical coupling
